GO term: adenylylsulfate kinase activity
Species: Xenopus laevis
Database: Gene Ontology annotations
Description: Catalysis of the reaction: adenosine 5'-phosphosulfate + ATP = 3'-phosphoadenylyl sulfate + ADP + H+.
Identifier: GO:0004020
Synonyms: adenosine-5'-phosphosulfate 3'-phosphotransferase activity; adenosine-5'-phosphosulphate 3'-phosphotransferase activity; adenylyl-sulfate kinase activity; adenylyl-sulphate kinase activity
Parent terms: is a kinase activity; is a phosphotransferase activity, alcohol group as acceptor
Aspect: molecular function
Evidence codes: IEA electronic annotation

Genes annotated directly (3):
- papss2.S (3'-phosphoadenosine 5'-phosphosulfate synthase 2 S homeolog): enables, IEA
- papss1.L (3'-phosphoadenosine 5'-phosphosulfate synthase 1 L homeolog): enables, IEA
- papss1.S (3'-phosphoadenosine 5'-phosphosulfate synthase 1 S homeolog): enables, IEA
